Disease: scalp-ear-nipple syndrome
Species: Drosophila melanogaster
Database: Alliance of Genome Resources disease annotations
Description: An ectodermal dysplasia characterized by cutis aplasia of the scalp, breast anomalies that range from hypothelia or athelia to amastia, and minor anomalies of the external ears that has material basis in heterozygous mutation in the KCTD1 gene on chromosome 18q11.2.
Identifier: DOID:0111550
Synonyms: Finlay-Marks syndrome; hereditary syndrome of lumpy scalp, odd ears and rudimentary nipples; SENS; SEN syndrome
Parent terms: is a autosomal dominant disease; is a hypospadias; is a ectodermal dysplasia; is a Muscle Hypotonia
Evidence codes: IEA electronic annotation

Associated genes (1):
- twz (tiwaz): implicated via orthology, IEA based on KCTD1 (Hsa), Kctd1 (Mmu)
